Organism: Mus musculus (genes given as human orthologs)
Source: Harmonizome dataset MPO Gene-Phenotype Associations
Set type: phenotype
Association: gene-phenotype associations from phenotyping studies of knockout mice
Measurement: association by various assays depending on phenotype

Genes (13):
CHD7 CHRD CITED2 FGF10 IFT27 KAT6A MOSPD3 PAX3 PHC1 PRRX1 PSEN1 VEGFA ZFPM2

Set: abnormal pulmonary trunk morphology
any structural anomaly of the region of the pulmonary artery that arises from the right ventricle to the division of the right and left pulmonary artery (Mammalian Phenotype Ontology, MP_0000486)
Link: http://www.informatics.jax.org/searches/Phat.cgi?id=MP:0000486
